# newborn

Organism: Homo sapiens
Source: Harmonizome dataset GeneRIF Biological Term Annotations
Set type: biological term
Association: gene-biological term associations from literature-supported statements describing functions of genes
Measurement: association by literature curation

A newborn child; especially: a child less than a month old. (BRENDA Tissue and Enzyme Source Ontology, BTO_0001762)

Genes (93):
- MLYCD (malonyl-CoA decarboxylase)
- PPARGC1A (PPARG coactivator 1 alpha)
- F2R (coagulation factor II thrombin receptor)
- TLR3 (toll like receptor 3)
- CKM (creatine kinase, M-type)
- CPT1A (carnitine palmitoyltransferase 1A)
- PRKAB1 (protein kinase AMP-activated non-catalytic subunit beta 1)
- SHOC2 (SHOC2 leucine rich repeat scaffold protein)
- VEGFA (vascular endothelial growth factor A)
- CASP3 (caspase 3)
- PTS (6-pyruvoyltetrahydropterin synthase)
- SGK1 (serum/glucocorticoid regulated kinase 1)
- LEP (leptin)
- SP1 (Sp1 transcription factor)
- PAH (phenylalanine hydroxylase)
- CCNL1 (cyclin L1)
- MT-CYB (mitochondrially encoded cytochrome b)
- DMD (dystrophin)
- IL10 (interleukin 10)
- PROC (protein C, inactivator of coagulation factors Va and VIIIa)
- GJB2 (gap junction protein beta 2)
- SCGB1A1 (secretoglobin family 1A member 1)
- PGF (placental growth factor)
- GATA1 (GATA binding protein 1)
- F5 (coagulation factor V)
- NR3C2 (nuclear receptor subfamily 3 group C member 2)
- TNS3 (tensin 3)
- APOH (apolipoprotein H)
- EYA1 (EYA transcriptional coactivator and phosphatase 1)
- INS (insulin)
- SPRR3 (small proline rich protein 3)
- COL7A1 (collagen type VII alpha 1 chain)
- IGL (immunoglobulin lambda locus)
- TLR2 (toll like receptor 2)
- KCNJ11 (potassium inwardly rectifying channel subfamily J member 11)
- ALDH1A2 (aldehyde dehydrogenase 1 family member A2)
- FLT1 (fms related receptor tyrosine kinase 1)
- CRHR1 (corticotropin releasing hormone receptor 1)
- HMGB1 (high mobility group box 1)
- EPO (erythropoietin)
- PARP1 (poly(ADP-ribose) polymerase 1)
- CAMP (cathelicidin antimicrobial peptide)
- FASLG (Fas ligand)
- SFTPC (surfactant protein C)
- IGF2 (insulin like growth factor 2)
- NPPC (natriuretic peptide C)
- CYP1B1 (cytochrome P450 family 1 subfamily B member 1)
- ATP7B (ATPase copper transporting beta)
- MTHFR (methylenetetrahydrofolate reductase)
- SFTPB (surfactant protein B)
- OTC (ornithine transcarbamylase)
- AVP (arginine vasopressin)
- ACACA (acetyl-CoA carboxylase alpha)
- ADORA3 (adenosine A3 receptor)
- MAP1LC3A (microtubule associated protein 1 light chain 3 alpha)
- ADRB2 (adrenoceptor beta 2)
- GAA (alpha glucosidase)
- HPRT1 (hypoxanthine phosphoribosyltransferase 1)
- COL4A1 (collagen type IV alpha 1 chain)
- ACADM (acyl-CoA dehydrogenase medium chain)
- FMR1 (fragile X messenger ribonucleoprotein 1)
- SUMO1 (small ubiquitin like modifier 1)
- FCGR2A (Fc gamma receptor IIa)
- ADIPOQ (adiponectin, C1Q and collagen domain containing)
- SLC5A1 (solute carrier family 5 member 1)
- SCN5A (sodium voltage-gated channel alpha subunit 5)
- ABCA3 (ATP binding cassette subfamily A member 3)
- SLC6A4 (solute carrier family 6 member 4)
- ACADSB (acyl-CoA dehydrogenase short/branched chain)
- PON1 (paraoxonase 1)
- AKAP10 (A-kinase anchoring protein 10)
- IL6 (interleukin 6)
- RET (ret proto-oncogene)
- HNF1A (HNF1 homeobox A)
- PTPN11 (protein tyrosine phosphatase non-receptor type 11)
- NR3C1 (nuclear receptor subfamily 3 group C member 1)
- ADRB1 (adrenoceptor beta 1)
- PGR (progesterone receptor)
- GDNF (glial cell derived neurotrophic factor)
- MIF (macrophage migration inhibitory factor)
- DEFB4A (defensin beta 4A)
- F2RL3 (F2R like thrombin or trypsin receptor 3)
- ABCC8 (ATP binding cassette subfamily C member 8)
- SLC6A5 (solute carrier family 6 member 5)
- NPPB (natriuretic peptide B)
- SRD5A2 (steroid 5 alpha-reductase 2)
- CASR (calcium sensing receptor)
- GHRL (ghrelin and obestatin prepropeptide)
- NKX2-1 (NK2 homeobox 1)
- HIF1A (hypoxia inducible factor 1 subunit alpha)
- TLR4 (toll like receptor 4)
- EXOC6B (exocyst complex component 6B)
- ADCYAP1 (adenylate cyclase activating polypeptide 1)
